Organism: Homo sapiens
Source: Harmonizome dataset WikiPathways Pathways 2024
Set type: pathway
Association: protein-pathway associations from curated pathways
Measurement: association by literature curation

Genes (14):
- AKR1C1 (aldo-keto reductase family 1 member C1)
- AKR1C2 (aldo-keto reductase family 1 member C2)
- AKR1C3 (aldo-keto reductase family 1 member C3)
- AKR1C4 (aldo-keto reductase family 1 member C4)
- AKR1D1 (aldo-keto reductase family 1 member D1)
- CBR1 (carbonyl reductase 1)
- CYP11B1 (cytochrome P450 family 11 subfamily B member 1)
- CYP11B2 (cytochrome P450 family 11 subfamily B member 2)
- CYP21A2 (cytochrome P450 family 21 subfamily A member 2)
- CYP3A4 (cytochrome P450 family 3 subfamily A member 4)
- HSD11B1 (hydroxysteroid 11-beta dehydrogenase 1)
- HSD11B2 (hydroxysteroid 11-beta dehydrogenase 2)
- SRD5A1 (steroid 5 alpha-reductase 1)
- SRD5A2 (steroid 5 alpha-reductase 2)

Set: Glucocorticoid biosynthesis
Link: https://www.wikipathways.org/pathways/WP5280.html
